ubiquitin-dependent protein catabolic process via the N-end rule pathway
Dictyostelium discoideum, Gene Ontology annotations

The chemical reactions and pathways resulting in the breakdown of a protein or peptide covalently tagged with ubiquitin, via the N-end rule pathway. In the N-end rule pathway, destabilizing N-terminal residues (N-degrons) in substrates are recognized by E3 ligases (N-recognins), whereupon the substrates are linked to ubiquitin and then delivered to the proteasome for degradation.

Identifier: GO:0071596
Synonyms: ubiquitin-dependent protein breakdown via the N-end rule pathway; ubiquitin-dependent protein catabolism via the N-end rule pathway; ubiquitin-dependent protein degradation via the N-end rule pathway
Parent terms: is a proteasome-mediated ubiquitin-dependent protein catabolic process
Aspect: biological process
Evidence codes: IBA biological aspect of ancestor; IEA electronic annotation

Genes annotated directly (1):
- DDB_G0283893 (hypothetical protein): involved in, IBA

Genes annotated directly: involved in, IEA; IBA (7):
DDB_G0287859, DDB_G0276047, DDB_G0287799, DDB_G0292128, DDB_G0283475, DDB_G0288473, DDB_G0288093
